Organism: Mus musculus
Source: Enrichr library MGI Mammalian Phenotype Level 4 2024
Set type: genes associated with a phenotype
Resource: http://www.informatics.jax.org/

Genes (120):
a, Ace, Actn4, Adar, Aga, Ager, Agt, Apoe, Arid5b, Asl, B4galt1, Bcam, Bcl2, Bcl2l11, Bcr, Bdkrb2, Bhlhe40, Bmp4, Bmp7, Bsg, C1galt1, C4a, Ccr1, Ccr2, Cd2ap,
Cdkn1c, Cep55, Cfh, Cfi, Clic5, Col17a1, Col18a1, Col4a1, Col4a3, Col4a4, Col4a5, Comt, Coro2b, Crim1, Cybb, Dusp22, Esrrg, Fas, Fbln1, Fgf23, Fgl2, Foxc2, Fras1, G6pc1, Gas6,
Gata5, Glb1, Gpr4, Gstk1, Gusb, Hp, Ido1, Ift172, Igf2bp1, Invs, Itga1, Kirrel1, Kit, Lamc1, Lbr, Lcat, Lepr, Lgmn, Lmx1b, Lzts2, Mafb, Man2a1, Mas1, Mgat5, Mgp,
Mir192, Mocos, Myo9a, Ncf2, Nckap1l, Nfe2l2, Nos3, Notch2, Nphs1, Nphs2, Nr3c2, Pdgfb, Pdgfrb, Pdss2, Pex13, Pik3c2a, Ptgs2, Ptpro, Tns1, Rasgrp1, REN, Ret, Rhpn1, Zfp36, Rrm2b,
Rubcn, Scgb1a1, Serpine1, Sgpl1, Sirt1, Slc3a1, Xdh, Stag1, Tal1, Tcf21, THUMPD3-AS1, Tie1, Tiparp, Tns2, Tusc2, Uox, Uros, Wt1, Zdhhc13, ZNF234

Set: Abnormal Renal Glomerulus Morphology MP:0005325
